Signature: Breast_Miller07_36genes
Species: Homo sapiens
Database: GeneSigDB
Description: Table 3 - Genes most consistently changed with treatment; Up-regulated
Tissue: Breast
Study organism: Human
Platform: affy_U133A
Source paper: PMID 17885619, Table3b1

Genes (32):
VIM, FYN, SOBP, ZFP36L2, FMOD, APMAP, COL1A2, CTSB, CLU, DCN, DBI, CNN3, CTSS, SELENOW, FTLP3, SFRP4, C1R, GPNMB, PECAM1, COL14A1, SPON1, SNAI2, SPARC, MMP2, COLEC12,
HTRA1, COL1A1, CTSH, WWTR1, ITGB2, TGFBR2, CTSK
